# cell cycle pathway, mitotic

Organism: Rattus norvegicus
Source: Rat Genome Database Pathway Ontology annotations
Evidence codes: IEA electronic annotation

The series of events, collectively known as the cell cycle, that underlie the replication of the genome and the segregation of chromosomes into daughter cells. The cycle begins with a diploid cell and produces two identical diploid cells.

Genes annotated directly: IEA from KEGG (113):
Abl1, Anapc1, Anapc10, Anapc11, Anapc13, Anapc2, Anapc4, Anapc5, Anapc7, Atm, Bub1, Bub1b, Bub3, Ccna1, Ccna2, Ccnb1, Ccnb2, Ccnb3, Ccnd1, Ccnd2, Ccnd3, Ccne1, Ccne2, Ccnh, Cdc14a,
Cdc14b, Cdc16, Cdc20, Cdc23, Cdc25a, Cdc25b, Cdc25c, Cdc26, Cdc27, Cdc6, Cdc7, Cdk1, Cdk2, Cdk4, Cdk6, Cdk7, Cdkn1a, Cdkn1b, Cdkn1c, Cdkn2a, Cdkn2b, Cdkn2c, Cdkn2d, Chek1, Chek2,
Crebbp, Cul1, Dbf4, E2f1, E2f3, E2f5, Ep300, Espl1, Fzr1, Gadd45a, Gadd45b, Gadd45g, Gsk3b, Hdac1, Hdac1l, Hdac2, Mad1l1, Mad2l1, Mad2l2, Mcm2, Mcm3, Mcm4, Mcm5, Mcm6, Mcm7,
Mdm2, Myc, Pcna, Pkmyt1, Plk1, Pttg1, Rad21, Rb1, Rbl1, Rbl2, Rbx1, Sfn, Skp1, Skp2, Smad2, Smad3, Smad4, Smc1a, Smc1b, Smc3, Stag1, Stag2, Tfdp1, Tfdp2, Tgfb1,
Tgfb2, Tgfb3, Tp53, Ttk, Wee1, Wee2, Ywhab, Ywhae, Ywhag, Ywhah, Ywhaq, Ywhaz, Zbtb17

Further genes annotated to more specific terms (1):
- Nudc (nuclear distribution C, dynein complex regulator)

Identifier: PW:0000086
Parent terms: is a cell cycle pathway
Child terms with annotated genes: G1 phase pathway (3); G1/S transition pathway (22); S phase pathway (2); G2/M transition pathway (2); M phase pathway (2); altered cell cycle pathway, mitotic (1)
